Organism: Homo sapiens
Source: Harmonizome dataset DISEASES Text-mining Gene-Disease Association Evidence Scores
Set type: disease
Association: gene-disease associations from automated text-mining of biomedical literature
Measurement: association by text-mining

Genes (12):
- UCP1 (uncoupling protein 1)
- ACP1 (acid phosphatase 1)
- LIPE (lipase E, hormone sensitive type)
- SCD (stearoyl-CoA desaturase)
- POLG (DNA polymerase gamma, catalytic subunit)
- LPL (lipoprotein lipase)
- MEN1 (menin 1)
- LPA (lipoprotein(a))
- TRH (thyrotropin releasing hormone)
- PRL (prolactin)
- PPARG (peroxisome proliferator activated receptor gamma)
- HLA-C (major histocompatibility complex, class I, C)

Gene set: multiple symmetric lipomatosis
OMIM mapping confirmed by DO. [SN]. (Human Disease Ontology, DOID_14116)
